GO Molecular Function 2018
Organism: Danio rerio
Source: FishEnrichr
Each entry lists genes annotated to a Gene Ontology molecular function.

## oxoglutarate dehydrogenase (succinyl-transferring) activity (GO:0004591)
Genes: kgd4, ogdhl, dhtkd1, ogdha, ogdhb

## inorganic phosphate transmembrane transporter activity (GO:0005315)
Genes: slc25a3b, slc25a3a, slc20a1b, slc20a1a, slc20a2

## dopamine binding (GO:0035240)
Genes: drd1b, LOC563567, drd3, drd1a, drd4a, drd6b, drd4-rs, drd7

## protein serine/threonine kinase activator activity (GO:0043539)
Genes: dbf4, fam20a, cks2, parp16, dbf4b, cks1b

## pyrimidine nucleotide-sugar transmembrane transporter activity (GO:0015165)
Genes: slc35a3a, slc35a3b, slc35d1a, slc35d1b, slc35b1, slc35d2, slc35b4, slc35a2

## ribosomal large subunit binding (GO:0043023)
Genes: znf593, si:zfos-1192g2, mrrf, eif6, si:dkey-175g6, nmd3

## double-stranded RNA adenosine deaminase activity (GO:0003726)
Genes: adarb1a, adarb1b, adarb2, adar, adad2, adad1

## SH3 domain binding (GO:0017124)
Genes: synj1, znf106a, cblb, sh3bp2, cblc, cbl, znf106b

## alpha-mannosidase activity (GO:0004559)
Genes: man2a2, man2c1, man2a1, man2b2, man2b1

## oxidized purine DNA binding (GO:0032357)
Genes: blm, wrn, msh3, ogg1, rps3, msh2, recql4

## exopolyphosphatase activity (GO:0004309)
Genes: bnipl, bnip2, prune1, prune2, atcayb, atcaya

## urotensin II receptor activity (GO:0001604)
Genes: si:ch73-379f7, si:dkey-33c3, gpr84, uts2r1, si:dkey-27n14, LOC101883414

## carbohydrate kinase activity (GO:0019200)
Genes: galk2, rbks, pomk, galk1, xylb

## phosphatidylcholine-sterol O-acyltransferase activator activity (GO:0060228)
Genes: si:dkey-7f3, zgc:162608, apoea, apoa1a, apoa1b, apoeb, apoa4a, apoa4b

## L-lysine transmembrane transporter activity (GO:0015189)
Genes: slc7a2, tmem44, slc7a1a, slc7a3a, slc66a1, slc7a3b, slc7a1b, zgc:175280

## succinate transmembrane transporter activity (GO:0015141)
Genes: slc25a10b, slc13a5b, slc13a5a, slc25a14, slc13a1, slc13a4, si:ch1073-100f3, slc13a3

## vascular endothelial growth factor receptor 3 binding (GO:0043185)
Genes: vegfab, pgfb, vegfbb, vegfaa, vegfba, vegfc, vegfd

## sugar:proton symporter activity (GO:0005351)
Genes: LOC101882338, slc2a6, slc2a8, slc2a13b, slc2a10, slc2a12

## complement receptor activity (GO:0004875)
Genes: c5ar1, si:ch211-137j23, c3ar1, fpr1, si:dkey-42l23, si:ch211-240b21, LOC101885604, si:dkey-117a8

## single-stranded DNA endodeoxyribonuclease activity (GO:0000014)
Genes: ercc4, mre11a, ercc1, rad50, rbbp8

## 1-acylglycerol-3-phosphate O-acyltransferase activity (GO:0003841)
Genes: agpat3, agpat2, agpat5, agpat4, lpgat1

## Y-form DNA binding (GO:0000403)
Genes: blm, wrn, msh3, men1, msh2, rbbp8

## NADH dehydrogenase activity (GO:0003954)
Genes: ndufa9a, narf, ndufs7, ndufs8a, ndufs8b, ndufs1, ciao3

## FATZ binding (GO:0051373)
Genes: LOC108190739, myoz2a, myoz3a, myoz1b, myoz1a, myoz2b

## C-4 methylsterol oxidase activity (GO:0000254)
Genes: faxdc2, ch25h, msmo1, ch25hl2, ch25hl1

## calcium, potassium:sodium antiporter activity (GO:0008273)
Genes: slc24a4a, LOC571043, slc24a4b, slc24a1, si:ch73-335m24, slc24a5, slc24a2b, slc24a3

## NADH dehydrogenase (ubiquinone) activity (GO:0008137)
Genes: wdr93, ndufs7, ndufs1, ndufs4, ndufv2

## chitinase activity (GO:0004568)
Genes: chia.4, chid1, ovgp1, si:ch211-226m16, ctbs

## hydrolase activity, acting on acid anhydrides, in phosphorus-containing anhydrides (GO:0016818)
Genes: nudt3b, nudt3a, nudt4b, nudt4a, acyp2, tmppe

## insulin receptor binding (GO:0005158)
Genes: si:ch73-335l21, irs2b, irs2a, irs1, irs4a, si:ch211-284e13

## cysteinyl leukotriene receptor activity (GO:0001631)
Genes: kiss1ra, cysltr2b, ltb4r2b, cysltr2a, ltb4r2a, si:dkey-148a17, ltb4r

## NADPH binding (GO:0070402)
Genes: cryz, qdprb.4, qdprb.1, qdpra, qdprb.2

## ceramide cholinephosphotransferase activity (GO:0047493)
Genes: sgms1b, sgms2a, sgms2b, samd8a, sgms1a

## neurotransmitter receptor activity involved in regulation of postsynaptic cytosolic calcium ion concentration (GO:0099583)
Genes: grm1a, grm1b, gria2a, grm5a, grm5b

## phospholipase A2 activity (GO:0004623)
Genes: pla2g4ab, abhd3, pla2g4aa, si:dkey-177p2, si:ch211-214p16, zgc:101699, si:ch73-55i23, pla2g4f

## RNA-dependent ATPase activity (GO:0008186)
Genes: upf1, snrnp200, ddx11, supv3l1, mtrex, skic2

## transforming growth factor beta receptor activity, type II (GO:0005026)
Genes: si:dkey-101k6, tgfbr2b, bmpr2b, bmpr2a, acvr2ab, acvr2aa, acvr2ba, LOC100331938

## phosphatidylethanolamine binding (GO:0008429)
Genes: esyt2a, esyt3, esyt1a, esyt2b, esyt1b

## carotenoid dioxygenase activity (GO:0010436)
Genes: bco2l, rpe65b, rpe65a, bco1l, bco1, rpe65c, bco2b, bco2a

## rRNA methyltransferase activity (GO:0008649)
Genes: samtor, bud23, ftsj3, emg1, fbl

